# Ldb1

Organism: Mus musculus
Source: miEAA, NPInter mature

microRNAs (5):
mmu-miR-1962, mmu-miR-670-3p, mmu-miR-485-3p, mmu-miR-96-5p, mmu-miR-744-3p
